Organism: Homo sapiens
Source: ChEA3 tissue library, lymphatic
Content: genes co-expressed with the factor in samples of this tissue

Co-expressed genes (300):
SHROOM2P1, RP11-82H13.2, ELMO2P1, KRT18P56, GSTM2P1, HNRNPUP1, VN1R17P, ALG1L12P, LL22NC03-30E12.10, AC096582.8, CICP24, OR10A4, MTCO3P1, IGHEP1, RP11-555K12.2, CTD-2611O12.6, MTND1P36, FAM86MP, RPEP3, RP11-435I10.5, NIFKP7, KRT18P67, KRT8P43, RP11-109P14.2, PIP5K1P1,
RP11-584P21.4, BOD1P1, RP11-809N8.6, RP11-420K14.9, RP4-733B9.1, RP4-620E11.4, RP11-296O14.1, OR7E41P, SNX18P25, NDUFA3P6, MTND4LP14, RPL18AP2, U51561.1, GAPDHP54, CTA-221G9.10, PRELID1P4, COPS8P2, RP11-157D18.2, RP11-159H10.4, SAMD11P1, RP11-697E2.12, NANOGP2, RP11-520B13.8, DDX11L16, BANF1P5,
AC006509.4, RHEBP3, TMEM95, BMP6P1, RP13-36G14.3, ALG1L13P, CTC-490E21.13, MTCO1P51, KRTAP5-7, AC083862.6, SIGLEC29P, OR5C1, PCDH8P1, YBX2P1, CNN2P7, BMP2KL, BLOC1S2P1, HMGA1P3, BOLA2P1, DDX53, RPS3P7, AC073410.1, RPS24P1, CDH12P1, CDH12P3,
RP11-974F13, RPS7P7, CA15P1, HMGB3P9, OR2L6P, AC006461.2, RP11-553L6.3, OR2T34, RP11-512N21.1, KRT18P5, RP11-144O23.8, PRADC1P1, RPL31P56, AC008074.5, HNRNPA1P45, AC006077.4, HNRNPA1P70, OR6K3, PHGR1, OTOP3, GOLGA2P9, RP11-104C4.4, BTF3P9, CTC-338M12.13, AC008265.2,
CTC-459F4.7, CGB3, RPS27P15, HNRNPA1P63, TEX46, OR2T3, RP11-747H12.4, ABHD17AP5, TRMT112P6, RP11-447H19.3, RP11-351I21.7, ELOA2, RP11-312B8.2, RP11-192H23.4, SLC25A5P2, NF1P10, RP11-345I18.4, C6orf52, OR52B6, SCGB2B3P, RP11-270B14.1, CDH12P4, PAWRP1, FP325331.1, MTND5P7,
ELK2AP, RLN3, RP11-398A8.1, RP11-58A11.2, AC074367.1, BEST4, MTCO1P54, IGHV3-79, RPS3AP30, RP11-11M20.2, RP11-81A1.8, RP11-546M4.1, FAM8A6P, KRT8P21, HMGN1P7, CYSRT1, OR2AK2, NPAP1P4, PRLHR, CBX1P4, RP4-800G7.3, RP11-5P18.1, RP11-810O3.2, DDTP1, RP11-609L3.2,
FAM90A11, RPL9P33, NDUFB5P2, AP000857.2, RPS3AP33, ZBTB12BP, AHCYP5, SNTN, RPL12P28, RPL7AP65, IGKV1D-35, HINT1P1, SLC38A9, ST13P19, MTCO3P40, RPL10AP6, MS4A4E, RP11-357G3.2, GRK6P1, PCBP2P3, BCAP31P2, HMGB3P24, OR2T35, LINC00265-3P, RP11-278C7.2,
CYP3A7-CYP3A51P, RBM22P4, RP11-466G12.3, HNRNPA1P61, GTF2IP14, ELOCP31, RPL23AP89, RP11-192M23.1, RP11-505K9.3, RP11-1236K1.8, AC022182.2, AC006539.3, MFSD6L, RP11-417N10.3, RPL7AP3, RNPS1P1, PRMT1P1, BNIP3P8, RXFP4, MARK2P17, SLC25A2, VDAC1P11, BTBD10P2, RP1-39G22.4, TXNP5,
AC098824.6, RP11-342F17.2, ELOA3DP, SIGLEC6, RPS12P26, AGRP, RP11-365F18.6, RP4-603I14.3, RP11-815I9.3, RP11-1023L17.2, RP11-493E3.1, USP17L23, RP11-54C4.2, SPMIP5, AC027612.4, RP11-532L16.1, OXT, ATP6V1G1P2, RP11-113A11.3, MAFIP, PLA2G4D, SYNGR1, AC006987.6, SHISA8, GPR62,
RP11-478C6.1, RP11-359E7.3, C15orf40, AVPR2, LLNLF-176F2.1, RP11-754I20.3, RP11-297B17.2, NRBF2P4, ELK2BP, RGPD1, CIITA, PHB1P19, CH17-264B6.3, TVP23CP1, AC079781.8, RPS3AP24, AC130360.8, SLC7A5P2, DND1P1, HIGD1AP16, ROPN1, SCOCP1, MYL6BP1, TUBB8P2, H1-7,
HNRNPA1P36, PRDX2P3, CD74, ZRSR2P1, HMGN2P31, PTBP1P, RP1-315G1.1, DUTP7, TMPRSS11CP, VN1R5, EEF1GP7, AC016831.6, XKRX, ETF1P3, NTN3, SPACA5B, OR52P1, RNASE10, WDFY4, RP11-134E15.1, AC005229.5, PRR12, PRAG1, PHF5AP1, C1orf105,
RPL17P40, AC004461.4, OLA1P1, PCDHGA7, RP11-624J6.2, UBE2CP1, BBS5, ALOX12, RP11-216N14.5, MICAL3, KCNH8, MTCYBP7, RP4-814D15.1, NOXRED1, RP11-1275J23.3, FAM186B, AC109486.1, CLIP2, HNRNPA1P49, AP000350.6, GRIN3B, TNRC18P1, CYP2T1P, SNX18P9, ADGRF2P

Transcription factor: SCRT1 (scratch family transcriptional repressor 1)
